L-ornithine transmembrane transport (GO:1903352)
Mus musculus, miEAA, GO Annotations indirect mature

microRNAs (30):
mmu-miR-3470a, mmu-miR-5133, mmu-miR-3110-3p, mmu-miR-129-2-3p, mmu-miR-28c, mmu-miR-340-5p, mmu-miR-466i-5p, mmu-miR-509-5p, mmu-miR-466f-3p, mmu-miR-28b, mmu-miR-466l-5p, mmu-miR-296-5p, mmu-miR-466d-5p, mmu-miR-3064-5p, mmu-miR-24-3p, mmu-miR-488-5p, mmu-miR-3085-3p, mmu-miR-669c-3p, mmu-miR-5101, mmu-miR-26a-5p, mmu-miR-17-5p, mmu-miR-129-1-3p, mmu-miR-466k, mmu-miR-122-5p, mmu-miR-466q,
mmu-miR-26b-5p, mmu-miR-30e-5p, mmu-miR-467f, mmu-miR-1896, mmu-miR-149-5p
